Organism: Homo sapiens
Source: Harmonizome
significance values for all gene-SNP pairs testing likelihood that SNP affects gene expression

MICA (rs114755437; SNP on chromosome chr6 (dbSNP))
SERHL (rs5758781; SNP on chromosome chr22 (dbSNP))
EFHB (rs11128927; SNP on chromosome chr3 (dbSNP))
ELAC2 (rs1044564; SNP on chromosome chr17 (dbSNP))
ELP5 (rs222843; SNP on chromosome chr17 (dbSNP))
GSTM3 (rs1332018; SNP on chromosome chr1 (dbSNP))
NBR2 (rs12950779; SNP on chromosome chr17 (dbSNP))
GRHPR (rs4878690; SNP on chromosome chr9 (dbSNP))
FLYWCH1 (rs9928222; SNP on chromosome chr16 (dbSNP))
SCRN2 (rs6503875; SNP on chromosome chr17 (dbSNP))
USP32P1 (rs2688019; SNP on chromosome chr17 (dbSNP))
RPL23AP7 (rs793077; SNP on chromosome chr2 (dbSNP))
METTL27 (rs13228435; SNP on chromosome chr7 (dbSNP))
HLA-A (rs115127357; SNP on chromosome chr6 (dbSNP))
HCG4P5 (rs116693076; SNP on chromosome chr6 (dbSNP))
XRRA1 (rs2119028; SNP on chromosome chr11 (dbSNP))
ZNF266 (rs7249365; SNP on chromosome chr19 (dbSNP))
RHD (MERGED_DEL_2_2433; SNP on chromosome chr1 (dbSNP))
DNLZ (chr9:139301228:I; SNP on chromosome chr9 (dbSNP))
H3-3A (rs6678547; SNP on chromosome chr1 (dbSNP))
HLA-C (rs116108880; SNP on chromosome chr6 (dbSNP))
CHURC1 (rs111372722; SNP on chromosome chr14 (dbSNP))
RPA2 (rs17185038; SNP on chromosome chr1 (dbSNP))
ADAT1 (rs111806827; SNP on chromosome chr16 (dbSNP))
LRRC37A (rs140169141; SNP on chromosome chr17 (dbSNP))
RPSA (rs1803893; SNP on chromosome chr3 (dbSNP))
ZNF502 (rs56084453; SNP on chromosome chr3 (dbSNP))
CROCC (rs12217103; SNP on chromosome chr1 (dbSNP))
RPS28 (rs732217; SNP on chromosome chr19 (dbSNP))
SLC35E2B (rs72634819; SNP on chromosome chr1 (dbSNP))

Collection: GTEx eQTL
